# MYL6B

Organism: Homo sapiens
Source: miEAA, NPInter mature

microRNAs (4):
- hsa-miR-106a-3p
- hsa-miR-15b-5p
- hsa-miR-493-5p
- hsa-miR-6884-5p
